endocardium formation
Macaca mulatta, Gene Ontology annotations

Formation of the endocardium of the heart. The endocardium is an anatomical structure comprised of an endothelium and an extracellular matrix that forms the innermost layer of tissue of the heart, and lines the heart chambers.

Identifier: GO:0060214
Parent terms: is a anatomical structure formation involved in morphogenesis; part of endocardium morphogenesis
Aspect: biological process
Evidence codes: IEA electronic annotation

Genes annotated directly (1):
- PROX1 (prospero homeobox 1): involved in, IEA
